Organism: Homo sapiens
Source: Harmonizome dataset TargetScan Predicted Conserved microRNA Targets
Set type: microRNA
Association: target gene-microRNA associations predicted using conserved miRNA seed sequences
Measurement: association by computational motif search

Genes (544):
C5, OLIG3, DUSP4, SYNPO2, FERMT2, WT1, MARCHF4, ALDH18A1, NAP1L3, SLITRK2, TSC22D3, ZNRF2, BIVM, DHX35, CD2AP, SARAF, RAB28, MAGEE1, BECN1, GRIA3, LRRC8C, LEP, FUBP3, KDM6A, POLR2M,
FBN1, ZEB2, INPP1, TIMM17A, SPAG16, TNNT1, HS3ST2, RALGAPB, TRERF1, HSPA12A, MEGF10, ATCAY, EVI5, CRH, EPCAM, SGTB, SMIM13, EGLN3, TMEM245, HBP1, CREBL2, RHOF, ITSN1, HAPSTR1, CPLX2,
CRLS1, MYH10, CACNA1A, IQCH, MYPN, POLQ, KLF6, CHMP1B, IRF2BP2, SACM1L, GATM, WWOX, CHM, ATXN7L1, CEP57, RTN3, GMFB, SREK1, TRIM63, TMEM237, UBE2J1, VGLL3, RBPMS, LGSN, RAPGEF2,
PHACTR4, DCBLD2, LRP1B, CREB5, SPIN1, YWHAG, KIF1B, EPS15, KPNB1, RAB11A, PDK3, TENT4B, WDR47, CMPK1, RIPOR2, COL4A4, RNF11, RBBP5, PURG, CBX4, HIPK1, CPNE8, FYTTD1, NSUN5, COA7,
SLC25A12, AK4, GSK3B, KCND2, YPEL2, GPR107, BTBD3, SMIM12, ATAD2B, CADM2, SRSF10, C1orf21, PPP6R3, YOD1, ALAD, IRAG1, BDP1, CCSER2, PAM, SERF2, CNTD1, RPRM, RAB2A, ARRDC3, DCLK1,
UBXN7, MYO5A, SOX11, DYRK1A, AFDN, JPH3, RNF149, MOB1B, MCC, NCOA1, ST6GAL1, SH3BGRL2, MORF4L2, MIGA1, CHD1, TJP2, OSGIN2, UQCR10, MIPOL1, USP34, PTPN1, RNF125, SMAD4, ADAR, ATOSB,
SOCS3, PTCH1, TSC22D2, SNRK, ATP13A3, GJA1, SPIRE1, CELF1, PKNOX2, ABTB1, GABRB3, SLC16A6, PIK3R1, ZBTB7B, EML4, MGAT5B, SLC7A11, TMED10, EYA3, ATPAF1, GRHL3, ATP2B1, DCUN1D3, RNF43, OPCML,
ZBTB43, RIPPLY3, MAB21L1, IRF2, ARMH3, RAB6A, KMT5A, LSM12, HOXC10, TMEM167B, SH3RF3, RESF1, ZDHHC6, ALPK3, SLC25A15, DBF4, TRPC3, BBS2, GALNT2, KIT, PALM3, PALS1, MTDH, ATP1A2, LPP,
BCO2, RPGR, COL1A1, WTAP, EYA4, EIF2S1, ADRA2A, TOB1, MBD1, NIPBL, REEP3, EPHA4, PCNX1, STRADB, GMDS, KDM7A, ITPRID2, TMEM184B, PWWP3B, CILP, PTEN, FLVCR1, PLOD2, ACSL6, TTC13,
PAPOLG, SENP6, COL11A1, PFKFB3, LINGO1, SETDB1, IQCK, PDXDC1, BRK1, CREBBP, DEDD, PCMTD1, ASH1L, GARIN1B, KDELR1, STYX, TMEM68, BACH2, POLR3G, CAMK2G, RHOU, SLC26A4, SLC46A2, PPP1R15B, CDH11,
CHFR, FRAT1, OVOL2, RBM47, GNS, CIPC, STAM2, WDR36, MAP7, SRP19, ITGA4, TBC1D32, ARPP19, TBC1D4, ACSL3, TEX261, SIRAL2, NKTR, TBC1D15, HSDL2, IGF2BP2, NAB1, CRNKL1, EDRF1, CDK19,
CCDC39, PDCD10, MAEA, MYO5B, AICDA, GOLPH3, KLHL42, ARID3A, BAHD1, NUP153, BAZ2B, PYGO2, TRPM6, STXBP1, ICE2, UQCC6, CTDSP2, FA2H, SLC35A3, BCL11A, PPP3CA, PACSIN2, TMEM33, SRGAP1, SLC9A2,
NAMPT, BICRAL, SERBP1, SHISA6, CNOT12, S100A13, SKI, DAB2, RCBTB1, KIF3B, TNRC6B, TP53INP1, TMCC1, RANBP9, PDS5A, CHSY1, TSC1, TENM1, CHAC1, SH2D5, C1QTNF7, ARL4C, KIAA2013, MEIS1, ULK1,
MLLT3, TBC1D12, SLC35E2A, FOSL2, EEIG1, SEMA6D, ABRAXAS2, VAPA, NAA15, PTCHD1, ADAM12, TET1, ANKRD11, NOVA1, COPS2, ULK2, INHBB, STK4, CHORDC1, FOXP2, GAB2, PHF20, FRAT2, MEX3B, FRS2,
EAF1, TFRC, CCNT2, KAZN, NUDT11, GRIN3A, CELF2, GALNT7, FBXO28, RASGEF1A, SHISA9, ERMP1, PPP2R3A, RIMBP2, DICER1, MGA, BHLHE22, ELAVL3, TMEM260, RASIP1, MREG, RAB22A, PPM1A, ARPC4, KLF12,
ZNF385B, TET3, TENT5C, POU2F3, OSBPL11, CLASP2, SOX6, KCNN3, GABRG2, LNX2, HOOK3, ABR, DENND1A, TTPAL, SELENOI, DNAJA2, TLK2, ST8SIA2, WIPF2, EPHA5, SLC24A4, ADAMTS18, CTNNBIP1, ETNK1, TFAP2C,
SHE, HUWE1, NAA25, KLHL18, ADCY3, RGS4, ZFY, TPPP, ZNF629, CREB1, CCNJL, PHF6, GABRA4, CEP350, NCEH1, NXPE3, WDR72, KY, PLBD2, NQO1, U2SURP, IFT70A, SASS6, MNX1, USP46,
BICD2, ALS2, HNRNPUL1, HIGD2A, RNF144A, ANKRD28, MICAL3, MCMBP, FBXO48, NLK, TWF1, SLC26A9, C21orf91, PARD3B, POU2F1, CLTC, TCF7L2, NUAK2, SLC2A3, CCNJ, PHF21A, ZBTB18, SLITRK4, SLC4A4, SMAD9,
NFAT5, EXD2, SOCS6, PGM2L1, ARIH2, SCRN1, SIRPA, NPTX1, STXBP5L, KPNA6, TGFA, LIN28A, LARP4B, GID8, ZNF148, STAC2, LNPK, ARHGEF12, ZFHX4, ABL2, SPRED1, PALM2AKAP2, CEBPG, SLC22A23, RREB1,
ITGAV, SUV39H1, HS2ST1, ZDHHC18, CTIF, C1GALT1, LMLN, GOLGA3, MAN1A2, NHSL1, CDK6, NFIB, DCX, EEF2K, CCDC85C, ZBTB34, NUS1, GRK3, USP9X, BCL11B, DCUN1D5, SPRY3, NRP2, PTPN3, DLGAP2,
NIPA1, FLT1, FUT9, PURB, RHOQ, ILRUN, TADA2B, SLC2A13, ONECUT2, DCAF17, KBTBD11, RBM8A, PRKAA2, ZNF805, SSPN, ITGA6, CMTM4, MME, PLXDC1, RUNX2, AQP2, MAPT, B4GALT5, AFG2A, AGO1,
CREBZF, TMTC3, RORA, RBFOX2, SOCS7, MLEC, MIB1, PEAK1, PIK3C2A, BLTP3A, BRWD3, USF3, SLF2, STRBP, TAOK1, RIMKLA, EIF4EBP2, SPOCK2, FZD3

Gene set: hsa-miR-498
microRNA 498. microRNAs (miRNAs) are short (20-24 nt) non-coding RNAs that are involved in post-transcriptional regulation of gene expression in multicellular organisms by affecting both the stability and translation of mRNAs. miRNAs are transcribed by RNA polymerase II as part of capped and polyadenylated primary transcripts (pri-miRNAs) that can be either protein-coding or non-coding. The primary transcript is cleaved by the Drosha ribonuclease III enzyme to produce an approximately 70-nt stem-loop precursor miRNA (pre-miRNA), which is further cleaved by the cytoplasmic Dicer ribonuclease to generate the mature miRNA and antisense miRNA star (miRNA*) products. The mature miRNA is incorporated into a RNA-induced silencing complex (RISC), which recognizes target mRNAs through imperfect base pairing with the miRNA and most commonly results in translational inhibition or destabilization of the target mRNA. The RefSeq represents the predicted microRNA stem-loop. [provided by RefSeq, Sep 2009] (NCBI Entrez Gene Database, 574460)
Link: http://www.targetscan.org/cgi-bin/targetscan/vert_70/targetscan.cgi?mirg=hsa-miR-498
